Organism: Homo sapiens
Source: miEAA, NPInter mature

microRNAs (1):
- hsa-miR-331-3p

microRNA set: NIPAL1
